Organism: Aspergillus nidulans FGSC A4
Source: Gene Ontology annotations
Aspect: molecular function
Evidence codes: IBA biological aspect of ancestor; IEA electronic annotation

Genes annotated directly (2):
- ANIA_01943 (Smr domain protein): enables, IBA
- ANIA_03657 (exosome catalytic subunit DIS3): enables, IBA; IEA

Genes annotated directly: enables, IEA (28):
ANIA_00604, ANID_20015, ANIA_02711, ANIA_10625, ANIA_04736, ANIA_05216, ANIA_02185, ANIA_10256, ANIA_07977, ANID_20006, ANIA_05188, ANIA_02635, ANIA_02724, ANIA_03980, ANIA_02670, ANIA_02661, ANIA_06822, ANIA_08648, prp8, ANIA_00368, ANIA_10846, ANIA_02616, ANIA_10632, ANIA_10649, ANIA_00556,
ANID_20016, ANIA_04289, ANIA_05253

Further genes annotated to more specific terms (61):
rai1, ANIA_00126, ANIA_06088, ANIA_03367, ANIA_02457, ANIA_06316, ANIA_06966, ANIA_05227, ANIA_02437, slx1, ANIA_07736, ANIA_00997, ANIA_06728, ANIA_03035, ANIA_08253, ANIA_08255, ANIA_05471, ireA, ANIA_05040, ANIA_09207, ANIA_02252, ANIA_11224, ANIA_01564, rny1, ANIA_00967,
ANIA_04087, ANIA_03653, ysh1, ANIA_03471, ANIA_01519, ANIA_03186, ANIA_06251, ANIA_08794, ANIA_10784, ANIA_01474, ANIA_08713, ANIA_00951, ANIA_02713, ANIA_04631, fen1, ANIA_10865, ANIA_06682, lcl3, mus81, ANIA_07094, ANIA_01723, ANIA_10555, ANIA_00242, dcl2, ANIA_00968,
ANIA_10978, ANIA_05408, ANIA_03652, ANIA_00190, ANIA_03947, slx4, ANIA_03629, ANIA_11332, ANIA_05114, ANIA_06678, ANIA_00141

GO term: endonuclease activity
Catalysis of the cleavage of ester linkages within nucleic acids by creating internal breaks.
Identifier: GO:0004519
Parent terms: is a nuclease activity
Child terms with annotated genes: DNA endonuclease activity (25); RNA endonuclease activity (62)
